protein deacylation
Homo sapiens, Harmonizome dataset GO Biological Process Annotations 2015

The removal of an acyl group, any group or radical of the form RCO- where R is an organic group, from a protein amino acid. (Gene Ontology, GO_0035601)

Link: http://amigo.geneontology.org/amigo/term/GO:0035601
Set type: biological process

Genes (45):
SIRT3, HDAC11, TBL1X, BRMS1, HOPX, HDAC6, TBL1Y, SFPQ, HDAC10, NACC2, SIN3A, SIRT5, HDAC7, SMARCAD1, SALL1, HDAC4, SUDS3, LYPLAL1, HDAC1, ELK4, SIRT2, PPT1, HDAC3, MORF4L1, BAZ2A,
PER2, SIN3B, SIRT7, PER1, TBL1XR1, PRDM5, RCOR1, HDAC2, LYPLA1, BRMS1L, ATXN3L, PHB1, SIRT4, SIRT1, REST, HDAC9, HDAC8, HDAC5, SIRT6, MTA2
